# negative regulation of cell migration

Organism: Xenopus laevis
Source: Gene Ontology annotations
Aspect: biological process
Evidence codes: IEA electronic annotation; IMP mutant phenotype; ISS sequence or structural similarity

Any process that stops, prevents, or reduces the frequency, rate or extent of cell migration.

Genes annotated directly (5):
- ctnnb1.L (catenin beta 1 L homeolog): acts upstream of or within, IMP PMID:19492414
- foxd1.L (forkhead box D1 L homeolog): acts upstream of or within, IMP PMID:10096060
- itgb1bp1.S (integrin subunit beta 1 binding protein 1 S homeolog): acts upstream of or within, IEA
- limch1.L (LIM and calponin homology domains 1 L homeolog): acts upstream of or within, ISS
- pten.L (phosphatase and tensin homolog L homeolog): acts upstream of or within, ISS

Identifier: GO:0030336
Synonyms: down regulation of cell migration; down-regulation of cell migration; downregulation of cell migration
Parent terms: is a regulation of cell migration; is a negative regulation of cell motility
Regulates: negatively regulates cell migration
